Organism: Homo sapiens
Source: Enrichr library Virus-Host PPI P-HIPSTer 2020
Set type: human proteins that interact, or are predicted to interact, with a virus or viral protein
Resource: http://phipster.org/

Genes (35):
- RPL13 (ribosomal protein L13)
- NCOR1 (nuclear receptor corepressor 1)
- MSN (moesin)
- PKNOX2 (PBX/knotted 1 homeobox 2)
- DUX4L2 (double homeobox 4 like 2 (pseudogene))
- STAT3 (signal transducer and activator of transcription 3)
- ZNF263 (zinc finger protein 263)
- TCERG1 (transcription elongation regulator 1)
- YWHAE (tyrosine 3-monooxygenase/tryptophan 5-monooxygenase activation protein epsilon)
- YWHAZ (tyrosine 3-monooxygenase/tryptophan 5-monooxygenase activation protein zeta)
- CSNK2A1 (casein kinase 2 alpha 1)
- ESR1 (estrogen receptor 1)
- DUX4L5 (double homeobox 4 like 5 (pseudogene))
- DUX4L4 (double homeobox 4 like 4 (pseudogene))
- VARS1 (valyl-tRNA synthetase 1)
- DUX4L6 (double homeobox 4 like 6 (pseudogene))
- EZR (ezrin)
- DUX4L3 (double homeobox 4 like 3 (pseudogene))
- PXN (paxillin)
- CALM1 (calmodulin 1)
- APP (amyloid beta precursor protein)
- HSPA4 (heat shock protein family A (Hsp70) member 4)
- CDK2 (cyclin dependent kinase 2)
- CBL (Cbl proto-oncogene)
- CUL1 (cullin 1)
- BRCA1 (BRCA1 DNA repair associated)
- DUX4L7 (double homeobox 4 like 7 (pseudogene))
- CTNNB1 (catenin beta 1)
- GSK3B (glycogen synthase kinase 3 beta)
- DUX4 (double homeobox 4)
- ANXA2 (annexin A2)
- YWHAQ (tyrosine 3-monooxygenase/tryptophan 5-monooxygenase activation protein theta)
- PSMD1 (proteasome 26S subunit, non-ATPase 1)
- ACTN1 (actinin alpha 1)
- DUX4L9 (double homeobox 4 like 9 (pseudogene))

Gene list: Modoc virus capsid protein
